Organism: Homo sapiens
Source: Enrichr library Rummagene transcription factors
Set type: gene sets mined from supplementary tables of open-access papers
Resource: https://rummagene.com/

Genes (25):
ZNF716 ZNF728 ZNF704 ZNF732 ZNF709 ZXDB ZNF786 ZNF726 ZSWIM2 ZNF490 ZNF160 ZNF664 ZNF347 ZNF90 ZNF708 ZXDA ZNF718 ZNF595 ZSCAN18 ZNF665 ZNF879 ZNF117 ZSWIM6 ZPLD1 ZW10

Set: PMC3526356-supp Jem.20121387 JEM 20121387 sm.pdf-56-ZNF658 ZNF658
Study: PMC3526356
